autosomal recessive intellectual developmental disorder 57
Mus musculus, Alliance of Genome Resources disease annotations

An autosomal recessive intellectual developmental disorder that has material basis in homozygous mutation in the MBOAT7 gene on chromosome 19q13.

Identifier: DOID:0081219
Synonyms: INTELLECTUAL DISABILITY, AUTOSOMAL RECESSIVE 57; Mental Retardation, Autosomal Recessive 57; MRT57
Parent terms: is a autosomal recessive intellectual developmental disorder
Evidence codes: IEA electronic annotation

Associated genes (1):
- Mboat7 (membrane bound O-acyltransferase domain containing 7): implicated via orthology, IEA based on MBOAT7 (Hsa)
